Organism: Rattus norvegicus
Source: miEAA, MNDR mature

microRNAs (9):
rno-miR-101a-3p, rno-miR-124-3p, rno-miR-125b-5p, rno-miR-195-5p, rno-miR-19b-3p, rno-miR-200a-3p, rno-miR-214-3p, rno-miR-29c-3p, rno-miR-30a-5p

microRNA set: Alzheimer disease
